Organism: Mus musculus
Source: miEAA, miRWalk GO mature

microRNAs (4):
mmu-miR-24-3p, mmu-miR-149-5p, mmu-miR-425-5p, mmu-miR-301b-3p

microRNA set: GO0048861 leukemia inhibitory factor signaling pathway
